Hemangioma thrombocytopenia syndrome
Homo sapiens, Enrichr library Rare Diseases AutoRIF Gene Lists

Set type: genes associated with a disease
Resource: https://amp.pharm.mssm.edu/geneshot/

Genes (47):
BAD, COIL, CD99, PALM, BORA, GLA, PDF, AIDA, FGF2, TNF, ERG, SLC2A1, CAST, ANG, CAD, ADM, FLT4, MKI67, ACTA2, CD68, MYC, FRY, HNF1A, TP53, HP,
POR, VEGFA, MTOR, CD1A, PTEN, TG, PCNA, GAN, CD34, DIDO1, FLI1, PIK3CA, APC, DHH, EPCAM, GNAQ, PI3, F2, ITGB2, PLAT, IHH, KY
